menadione
Homo sapiens, DrugCentral

Targets (9):
- GSR (glutathione-disulfide reductase): pKi 4.92; enzyme
- MAOA (monoamine oxidase A): pKi 4.59; enzyme
- AOX1 (aldehyde oxidase 1): pIC50 4; enzyme
- UCHL3 (ubiquitin C-terminal hydrolase L3): pIC50 4.15; enzyme
- CDC25A (cell division cycle 25A): pIC50 5.16; enzyme
- MAOB (monoamine oxidase B): pKi 6.4; enzyme
- CDC25C (cell division cycle 25C): pIC50 4.73; enzyme
- IDO1 (indoleamine 2,3-dioxygenase 1): pIC50 6; enzyme
- CDC25B (cell division cycle 25B): pIC50 5.66; enzyme
